microRNA set: modulation by host of RNA binding by virus (GO:1990968)
Species: Mus musculus
Database: miEAA, GO Annotations indirect mature

microRNAs (9):
- mmu-miR-706
- mmu-miR-3089-5p
- mmu-miR-1195
- mmu-miR-665-3p
- mmu-miR-451a
- mmu-miR-24-3p
- mmu-miR-758-3p
- mmu-miR-340-5p
- mmu-miR-694
